Organism: Homo sapiens
Source: ChEA3 tissue library, cervix
Content: genes co-expressed with the factor in samples of this tissue

Co-expressed genes (300):
NLRC5, PLXNB1, FAM53B, CENPT, RP11-43D4.2, PTP4A3, MINK1, EHMT1, TNRC18, IGHV1-46, STK40, ZAP70, USP20, NBEAL2, NOTCH1, TSNARE1, KDM4B, TBCD, ARHGAP45, VAC14, RAI1, RGL2, GRAP2, MOB2, CASZ1,
EPS8L2, CTSD, DNM2, CSNK1G2, ERBB2, HCG4P5, UBA1, MAU2, ESAM, SPOCK2, ARAP1, ARHGAP4, HSPG2, DTX2, KMT2B, CD7, WNK2, ARHGEF10L, PML, NOD1, SLC38A10, EEIG1, KRT15, PHRF1, AC255361.1,
CD5, TNK2, TRADD, GAK, B4GALNT3, RP11-120K18.3, DOT1L, PKP3, ARHGAP23, IGHV3-49, SH3GLB2, DOCK6, ATP6V0CP1, ARHGAP27, DGKZ, DTX2P1, IGLV1-44, RP11-723O4.6, TNFRSF18, AP2A2, TBC1D10C, PPIL2, LLGL2, PFKL, XAGE1A,
DVL3, IGHV3-33, SECTM1, HMGN1P36, CABIN1, IGHJ3P, TCF3P1, ZFYVE28, MYO1C, TNFRSF4, CELSR1, TRBJ1-4, EVPL, IGLC2, LEMD2, IGHV4-34, SIGLEC1, IGHV4-59, RP11-1094M14.8, SELENOO, PPP2R3B, ATP2A3, MAP3K10, LMNA, FOXK2,
IGHV1-18, TYK2, TRBJ1-6, RALGDS, CIC, PLXNA1, IGHV3-23, SHANK3, IGLV3-25, TRBV18, IGLV2-11, MAML1, ACAP3, NECTIN2, TRAPPC12, IGHG1, SLC12A4, SRRM3, IGHV3-20, RARG, ARHGAP33, FBXO46, TLX2, PCP4L1, DEAF1,
BICRA, IGHA1, TMEM259, SGSM3, PTBP1, DUOXA1, ARHGEF1, MCM5, CH17-212P11.4, HPCAL1, AC233755.2, SMG5, STARD3, IGHV3-53, AP2A1, EPB41L1, IGLV2-14, GIMAP1-GIMAP5, ALDH4A1, DGCR2, TP73, ZNF750, CHID1, GHDC, KIF12,
PKD1P1, IGHA2, IGHV1-24, PTPRS, IGLV1-47, UCKL1, CLDN4, ESPN, SPPL2B, SH2B2, FCGBP, IGHV4-39, MAP3K6, FGFR3, RAB11B, AKNA, FGD1, IGLV3-27, TAOK2, IGHV3-13, ZNF512B, IGHV3-15, ATP5MC2P3, TRBV19, SYMPK,
IGHV2-5, DMPK, ZNF592, PGAP3, FOXRED2, IGLV7-43, ABCC5, PLXND1, IGLV1-40, IGHV3-11, HS6ST1, HECTD4, PAK4, IGHV2-70, IGHJ1, AC233755.1, GTPBP6, TRAJ29, PRICKLE3, VPS37C, NEBL, FBRS, TNS1, ANAPC2, PRRC2A,
C1QC, MADD, IGHV3-7, GTPBP1, SOX21, SPRN, IKBKE, CCHCR1, CDAN1, AGAP3, LRCH4, AC004951.5, MYO18A, OSBPL5, IGHV1-2, IGLV3-1, IGHV1-58, CYFIP1, PPP1R16B, HBA2, TOLLIP, TRBJ1-5, RP11-368J22.2, SLC8B1, ALOX15,
MAD1L1, GAPDHP54, SEC16A, UPK3BP1, MLLT6, NRTN, SIT1, SLC4A11, HIP1R, PTPN23, TAP2, RP11-958N24.1, LTB4R2, IDUA, E2F1, KISS1, EXOC7, SREBF2, SIPA1, IGLV3-19, CEP170B, INAFM1, FBRSL1, POLR2A, OR2I1,
IGHV4-61, AGRN, PLXNB3, SCAP, CH17-262H11.1, ASXL1, PPDPF, IGHV1OR16-1, ILF3, MTG1, IGKV1D-39, RNF213, CALB2, RHBDF2, CELSR2, ABCF3, H3C11, RTEL1P1, AMN, NOTCH3, BAG6, ZNF335, LY6E, LTBP4, IGLV4-69,
TRBJ1-2, NRARP, PI4KA, GPR15, MAPK8IP3, ENGASE, CNTROB, STK32C, IGKV3D-20, JMJD7-PLA2G4B, GZMM, ST14, DUOX1, PLXNB2, TRAK1, STING1, CLUH, TRBV5-1, IQSEC2, FHIP2B, SBNO2, BRF1, IGHV1-17, HSPB1, TRIM28

Transcription factor: FOXP3 (forkhead box P3)
